Phenotype: Focal emotional seizure with crying
Species: Homo sapiens
Database: Human Phenotype Ontology gene annotations
Description: Focal emotional seizure with crying (dacrystic) is characterized by the presence of stereotyped crying, this may be accompanied by lacrimation, sad facial expression and sobbing. The subjective emotion of sadness may or may not be present.
Identifier: HP:0010820
Synonyms: Dacrystic seizure; Dacrystic seizures
Parent terms: is a Focal emotional seizure

Genes with this phenotype in their diseases (1):
- SMO (smoothened, frizzled class receptor): congenital hypothalamic hamartoma syndrome (OMIM:241800, 1/2)
